Set: GOCC_UBIQUINONE_BIOSYNTHESIS_COMPLEX
Species: Mus musculus
Database: MSigDB 2026.2.Mm, GO cellular component
Description: ubiquinone biosynthesis complex
Exact source: GO:0110142

Members (6):
Coq3 Coq4 Coq5 Coq6 Coq7 Coq9
